Organism: Homo sapiens
Source: miEAA, miRWalk GO mature

microRNAs (7):
- hsa-miR-10a-5p
- hsa-miR-1260b
- hsa-miR-16-5p
- hsa-miR-193b-3p
- hsa-miR-26b-5p
- hsa-miR-7-5p
- hsa-miR-92a-3p

microRNA set: GO0005432 calcium:sodium antiporter activity
